# decreased nephron number

Organism: Mus musculus (genes given as human orthologs)
Source: Harmonizome dataset MPO Gene-Phenotype Associations
Set type: phenotype
Association: gene-phenotype associations from phenotyping studies of knockout mice
Measurement: association by various assays depending on phenotype

Genes (16):
- FGF7 (fibroblast growth factor 7)
- GDNF (glial cell derived neurotrophic factor)
- PTGS2 (prostaglandin-endoperoxide synthase 2)
- GDF11 (growth differentiation factor 11)
- BCL2 (BCL2 apoptosis regulator)
- BMP7 (bone morphogenetic protein 7)
- FGFR2 (fibroblast growth factor receptor 2)
- ILK (integrin linked kinase)
- TRPS1 (transcriptional repressor GATA binding 1)
- GNE (glucosamine (UDP-N-acetyl)-2-epimerase/N-acetylmannosamine kinase)
- DLG1 (discs large MAGUK scaffold protein 1)
- TCF21 (transcription factor 21)
- CDH6 (cadherin 6)
- PBX1 (PBX homeobox 1)
- BMPER (BMP binding endothelial regulator)
- PAX2 (paired box 2)

Link: http://www.informatics.jax.org/searches/Phat.cgi?id=MP:0011290
